benperidol
Homo sapiens, DrugCentral

Targets (6):
- DRD3 (dopamine receptor D3): pKi 10.18; gpcr
- DRD2 (dopamine receptor D2): pKi 10.57; gpcr
- KCNH2 (potassium voltage-gated channel subfamily H member 2): pIC50 8.47; ion channel
- DRD4 (dopamine receptor D4): pKi 8.7; gpcr
- HTR2A (5-hydroxytryptamine receptor 2A): pKi 9; gpcr
- SIGMAR1 (sigma receptor chaperone 1): pEC50 5.94; membrane receptor
